genetic disease (part 4 of 5)
Mus musculus, Rat Genome Database disease ontology annotations

A disease that has material basis in genetic variations in the human genome.

Identifier: DOID:630
Synonyms: genetic diseases; Genetic Disorder; genetic disorders; Hereditary Disease; Hereditary Diseases; HEREDITARY DISORDER
Parent terms: is a Congenital, Hereditary, and Neonatal Diseases and Abnormalities
Child terms with annotated genes: desquamative interstitial pneumonia (1); monogenic disease (4739); hereditary lymphedema (20); telomere biology disorder (1); progressive familial intrahepatic cholestasis (14); chromosomal disease (378); adrenocorticotropic hormone deficiency (2); familial hypertrophic cardiomyopathy (86); polygenic disease (144); Cenani-Lenz syndactyly syndrome (1); advanced sleep phase syndrome 3 (1); frontotemporal dementia and/or amyotrophic lateral sclerosis 3 (1); frontotemporal dementia and/or amyotrophic lateral sclerosis 4 (2); atrial heart septal defect 3 (1); atrial heart septal defect 4 (1); cataract 27 (2); brachydactyly type B1 (1); brachydactyly type E1 (2); brachydactyly type B2 (1); brachydactyly type E2 (1); brachydactyly type A1C (1); brachydactyly type A1D (1); thalassemia (116); primary hypertrophic osteoarthropathy (2); Marfan syndrome (98); Kallmann syndrome (11); inherited metabolic disorder (3037); BOCKENHEIMER SYNDROME (1); Nervous System Heredodegenerative Disorders (1206); Familial Dysalbuminemic Hyperthyroxinemia (1); Hereditary Eye Diseases (619); Aquaporin 1 Deficiency (1); Familial Hemophagocytic Lymphohistiocytoses (9); Familial Mixed Cryoglobulinemia (1); Sacral Agenesis with Vertebral Anomalies (1); Laminopathies (47); Congenital Hepatic Fibrosis (5); Nonimmune Chronic Idiopathic Neutropenia, Adult (2); Hereditary Neoplastic Syndromes (610); Genetic Skin Diseases (726); Familial Cirrhosis (1); Dwarfism (844); Congenital Pain Insensitivity (21)
Further genes annotated only to more specific terms: 3652
Evidence codes: IEP expression pattern; ISO sequence orthology

Genes annotated directly, continued:
- Otogl: ISO from ClinVar PMID:16199547
- Otud5: ISO from ClinVar PMID:25741868
- Otx2: ISO from ClinVar PMID:15846561
- Oxct1: ISO from ClinVar PMID:25741868
- Oxr1: ISO from ClinVar PMID:25741868
- P3h1: ISO from ClinVar PMID:25741868
- P3h2: ISO from ClinVar PMID:28492532
- P4hb: ISO from ClinVar PMID:28492532
- Pacs1 (phosphofurin acidic cluster sorting protein 1): ISO from ClinVar PMID:25741868
- Pacs2: ISO from ClinVar PMID:16199547
- Padi3: ISO from ClinVar PMID:25741868
- Pafah1b1: ISO from ClinVar PMID:10583396
- Pah: ISO from ClinVar PMID:10196714
- Pak1: ISO from ClinVar PMID:10975528
- Pak3: ISO from ClinVar PMID:24556213
- Palld: ISO from ClinVar PMID:25741868
- Pank2: ISO from ClinVar PMID:23634310
- Papss2: ISO from ClinVar PMID:25741868
- Parn: ISO from ClinVar PMID:25741868
- Pars2 (prolyl-tRNA synthetase (mitochondrial)(putative)): ISO from ClinVar PMID:10447505
- Pax1: ISO from ClinVar PMID:25741868
- Pax2: ISO from ClinVar PMID:21380624
- Pax3: ISO from ClinVar PMID:24033266
- Pax5: ISO from ClinVar PMID:25741868
- Pax6: ISO from ClinVar PMID:10887930
- Pax8: ISO from ClinVar PMID:25741868
- Pax9: ISO from ClinVar PMID:28492532
- Pbx1: ISO from ClinVar PMID:25741868
- Pcbd1: ISO from ClinVar PMID:25741868
- Pcbp1: ISO from ClinVar PMID:25741868
- Pcca: ISO from ClinVar PMID:25741868
- Pccb: ISO from ClinVar PMID:25741868
- Pcdh12: ISO from ClinVar PMID:28492532
- Pcdh15: ISO from ClinVar PMID:24033266
- Pcdh19: ISO from ClinVar PMID:18234694
- Pcgf2: ISO from ClinVar PMID:25533962
- Pck1: ISO from ClinVar PMID:25741868
- Pclo: ISO from ClinVar PMID:28492532
- Pcnt: ISO from ClinVar PMID:18174396
- Pcx (pyruvate carboxylase): ISO from ClinVar PMID:17576681
- Pcyt1a: ISO from ClinVar PMID:28492532
- Pcyt2: ISO from ClinVar PMID:25741868
- Pdcd10: ISO from ClinVar PMID:24689081
- Pde2a: ISO from ClinVar PMID:25741868
- Pde3a: ISO from ClinVar PMID:25741868
- Pde4d: ISO from ClinVar PMID:25741868
- Pde6a (phosphodiesterase 6A, cGMP-specific, rod, alpha): ISO from ClinVar PMID:22128245
- Pde6b (phosphodiesterase 6B, cGMP, rod receptor, beta polypeptide): ISO from ClinVar PMID:28492532
- Pde6c: ISO from ClinVar PMID:28492532
- Pde8b: ISO from ClinVar PMID:28492532
- Pdgfb: ISO from ClinVar PMID:25741868
- Pdgfrb: ISO from ClinVar PMID:12181311
- Pdha1: ISO from ClinVar PMID:10375397
- Pdhb: ISO from ClinVar PMID:25741868
- Pdhx: ISO from ClinVar PMID:16904023
- Pdss1: ISO from ClinVar PMID:25741868
- Pdss2: ISO from ClinVar PMID:25741868
- Pdzd7: ISO from ClinVar PMID:20440071
- Pepd: ISO from ClinVar PMID:25741868
- Pex1: ISO from ClinVar PMID:10447258
- Pex10: ISO from ClinVar PMID:10862081; ISO from ClinVar PMID:25741868
- Pex11b: ISO from ClinVar PMID:28492532
- Pex12: ISO from ClinVar PMID:28492532
- Pex13: ISO from ClinVar PMID:28492532
- Pex14: ISO from ClinVar PMID:25741868
- Pex16: ISO from ClinVar PMID:25741868
- Pex19: ISO from ClinVar PMID:25741868
- Pex2: ISO from ClinVar PMID:10652207
- Pex26: ISO from ClinVar PMID:25741868
- Pex3: ISO from ClinVar PMID:28492532
- Pex5: ISO from ClinVar PMID:17576681
- Pex6: ISO from ClinVar PMID:10408779
- Pex7: ISO from ClinVar PMID:25741868
- Pfkm: ISO from ClinVar PMID:25741868
- Pgap1: ISO from ClinVar PMID:17711852
- Pgap2: ISO from ClinVar PMID:25741868
- Pgap3: ISO from ClinVar PMID:2443911
- Pgk1: ISO from ClinVar PMID:25741868
- Pgm1 (phosphoglucomutase 1): ISO from ClinVar PMID:19625727
- Pgm3: ISO from ClinVar PMID:25741868
- Phex (phosphate regulating endopeptidase homolog, X-linked): ISO from ClinVar PMID:25741868
- Phf21a: ISO from ClinVar PMID:25741868
- Phf6: ISO from ClinVar PMID:12415272
- Phgdh: ISO from ClinVar PMID:22393170
- Phip: ISO from ClinVar PMID:25741868
- Phka1: ISO from ClinVar PMID:25741868
- Phka2: ISO from ClinVar PMID:10330341
- Phkb: ISO from ClinVar PMID:25741868
- Phkg2 (phosphorylase kinase, gamma 2 (testis)): ISO from ClinVar PMID:28492532
- Phyh: ISO from ClinVar PMID:28492532
- Pibf1: ISO from ClinVar PMID:25741868
- Pidd1: ISO from ClinVar PMID:25741868
- Piezo1: ISO from ClinVar PMID:25741868
- Piezo2: ISO from ClinVar PMID:24726473
- Piga: ISO from ClinVar PMID:10087994
- Pigb: ISO from ClinVar PMID:25961944
- Pigg: ISO from ClinVar PMID:25741868
- Pigk: ISO from ClinVar PMID:25741868
- Pigl: ISO from ClinVar PMID:25741868
- Pigm: ISO from ClinVar PMID:25741868
- Pign: ISO from ClinVar PMID:16199547
- Pigo (phosphatidylinositol glycan anchor biosynthesis, class O): ISO from ClinVar PMID:22683086
- Pigp (phosphatidylinositol glycan anchor biosynthesis, class P): ISO from ClinVar PMID:28492532
- Pigq: ISO from ClinVar PMID:16199547
- Pigt: ISO from ClinVar PMID:25741868
- Pigv: ISO from ClinVar PMID:21739589
- Pik3ca: ISO from ClinVar PMID:15520168; ISO from ClinVar PMID:15930273
- Pik3cd: ISO from ClinVar PMID:25741868
- Pik3r1: ISO from ClinVar PMID:25741868
- Pik3r2: ISO from ClinVar PMID:28492532
- Pikfyve: ISO from ClinVar PMID:25741868
- Pink1: ISO from ClinVar PMID:28492532
- Pip5k1c: ISO from ClinVar PMID:25741868
- Pisd: ISO from ClinVar PMID:28492532
- Pitx2: ISO from ClinVar PMID:28492532
- Pjvk: ISO from ClinVar PMID:25741868
- Pkd1: ISO from ClinVar PMID:10200984; ISO from ClinVar PMID:11012875
- Pkd1l1: ISO from ClinVar PMID:25741868
- Pkd2: ISO from ClinVar PMID:10835625
- Pkdcc: ISO from ClinVar PMID:28492532
- Pkhd1: ISO from ClinVar PMID:11898128; ISO from ClinVar PMID:11919560; ISO from ClinVar PMID:15108281
- Pklr (pyruvate kinase liver and red blood cell): ISO from ClinVar PMID:10087985
- Pkp1 (plakophilin 1): ISO from ClinVar PMID:25741868
- Pla2g6: ISO from ClinVar PMID:16783378
- Plaa: ISO from ClinVar PMID:16199547
- Plcb1: ISO from ClinVar PMID:18414213
- Plcb4: ISO from ClinVar PMID:25741868
- Plce1: ISO from ClinVar PMID:25741868
- Plcg2 (phospholipase C, gamma 2): ISO from ClinVar PMID:25741868
- Pld1: ISO from ClinVar PMID:25741868
- Plec: ISO from ClinVar PMID:24033266; ISO from ClinVar PMID:25741868
- Plekhg5: ISO from ClinVar PMID:16199547
- Plg: ISO from ClinVar PMID:25741868
- Plk4: ISO from ClinVar PMID:28492532
- Plod2: ISO from ClinVar PMID:25741868
- Plod3 (procollagen-lysine, 2-oxoglutarate 5-dioxygenase 3): ISO from ClinVar PMID:17576681
- Plpbp: ISO from ClinVar PMID:28492532
- Pls3: ISO from ClinVar PMID:28492532
- Plvap: ISO from ClinVar PMID:28492532
- Pmm2: ISO from ClinVar PMID:10386614
- Pmp22: ISO from ClinVar PMID:10078969
- Pmpca (peptidase (mitochondrial processing) alpha): ISO from ClinVar PMID:26657514
- Pmpcb: ISO from ClinVar PMID:25741868
- Pmvk: ISO from ClinVar PMID:25741868
- Pnkd: ISO from ClinVar PMID:28492532
- Pnkp: ISO from ClinVar PMID:10446192
- Pnp2: ISO from ClinVar PMID:28492532
- Pnpla1: ISO from ClinVar PMID:28492532
- Pnpla2: ISO from ClinVar PMID:16199547
- Pnpla6: ISO from ClinVar PMID:25133958
- Pnpla8: ISO from ClinVar PMID:25741868
- Pnpo: ISO from ClinVar PMID:15182361
- Pnpt1: ISO from ClinVar PMID:11080643; ISO from ClinVar PMID:23084291
- Poc1a: ISO from ClinVar PMID:25741868
- Podxl: ISO from ClinVar PMID:25741868
- Poglut1: ISO from ClinVar PMID:25741868
- Pogz: ISO from ClinVar PMID:20562864
- Pola1: ISO from ClinVar PMID:28492532
- Polg: ISO from ClinVar PMID:11431686
- Polh: ISO from ClinVar PMID:28492532
- Polr1a: ISO from ClinVar PMID:24153182
- Polr1c: ISO from ClinVar PMID:17576681
- Polr1d: ISO from ClinVar PMID:28492532
- Polr2a: ISO from ClinVar PMID:19344873
- Polr3a: ISO from ClinVar PMID:21855841
- Polr3b: ISO from ClinVar PMID:25339210
- Pomc: ISO from ClinVar PMID:25356970
- Pomgnt1: ISO from ClinVar PMID:28492532
- Pomgnt2: ISO from ClinVar PMID:25741868
- Pomk: ISO from ClinVar PMID:25741868
- Pomp (proteasome maturation protein): ISO from ClinVar PMID:28492532
- Pomt1: ISO from ClinVar PMID:12369018; ISO from ClinVar PMID:25741868
- Pomt2 (protein-O-mannosyltransferase 2): ISO from ClinVar PMID:15894594
- Pop1: ISO from ClinVar PMID:21455487
- Popdc1: ISO from ClinVar PMID:25741868
- Por (cytochrome p450 oxidoreductase): ISO from ClinVar PMID:14758361
- Porcn: ISO from ClinVar PMID:17546030
- Pou1f1: ISO from ClinVar PMID:25741868
- Pou3f3: ISO from ClinVar PMID:1565620
- Pou3f4: ISO from ClinVar PMID:35982127
- Ppa2: ISO from ClinVar PMID:25741868
- Pparg: ISO from ClinVar PMID:25741868
- Ppfibp1: ISO from ClinVar PMID:25741868
- Ppib: ISO from ClinVar PMID:28492532
- Ppm1d: ISO from ClinVar PMID:25741868
- Ppox: ISO from ClinVar PMID:10486317
- Ppp1r12a: ISO from ClinVar PMID:28492532
- Ppp1r13l: ISO from ClinVar PMID:25741868
- Ppp1r15b: ISO from ClinVar PMID:28492532
- Ppp1r21: ISO from ClinVar PMID:25741868
- Ppp2ca: ISO from ClinVar PMID:31131953
- Ppp2r1a: ISO from ClinVar PMID:25533962
- Ppp2r5d: ISO from ClinVar PMID:19344873
- Ppp3ca: ISO from ClinVar PMID:25741868
- Ppt1 (palmitoyl-protein thioesterase 1): ISO from ClinVar PMID:10191107
- Pqbp1 (polyglutamine binding protein 1): ISO from ClinVar PMID:21267006
- Prdm12: ISO from ClinVar PMID:25741868
- Prdm13: ISO from ClinVar PMID:28492532
- Prdm16: ISO from ClinVar PMID:24033266
- Prdm6: ISO from ClinVar PMID:25741868
- Prdx1: ISO from ClinVar PMID:28492532
- Prepl: ISO from ClinVar PMID:25741868
- Prf1: ISO from ClinVar PMID:19484379
- Prkcd: ISO from ClinVar PMID:28492532
- Prkcg: ISO from ClinVar PMID:26467025
- Prkcsh: ISO from ClinVar PMID:25741868
- Prkn (parkin RBR E3 ubiquitin protein ligase): ISO from ClinVar PMID:16500134
- Prmt7: ISO from ClinVar PMID:25741868
- Prnp: ISO from ClinVar PMID:10506086
- Proc: ISO from ClinVar PMID:17152060
- Prodh: ISO from ClinVar PMID:12525555
- Prok2: ISO from ClinVar PMID:17959774
- Prokr2: ISO from ClinVar PMID:11259612
- Prom1: ISO from ClinVar PMID:28492532
- Prop1: ISO from ClinVar PMID:25741868
- Pros1: ISO from ClinVar PMID:28492532
- Prpf31: ISO from ClinVar PMID:28492532
- Prpf8: ISO from ClinVar PMID:19344873
- Prph2 (peripherin 2): ISO from ClinVar PMID:25741868
- Prss56: ISO from ClinVar PMID:28492532
- Prune1: ISO from ClinVar PMID:28492532
- Prx: ISO from ClinVar PMID:11133365
- Psap: ISO from ClinVar PMID:1350885
- Psen1 (presenilin 1): ISO from ClinVar PMID:28492532
- Psen2: ISO from ClinVar PMID:28492532
- Psmb8 (proteasome (prosome, macropain) subunit, beta type 8 (large multifunctional peptidase 7)): ISO from ClinVar PMID:25741868
- Psmc3 (proteasome (prosome, macropain) 26S subunit, ATPase 3): ISO from ClinVar PMID:28689658
- Psmd12: ISO from ClinVar PMID:25741868
- Psph: ISO from ClinVar PMID:17576681
- Pstpip1: ISO from ClinVar PMID:25741868
- Ptch1: ISO from ClinVar PMID:16301862
- Ptchd1 (patched domain containing 1): ISO from ClinVar PMID:25741868
- Ptdss1: ISO from ClinVar PMID:28492532
- Ptf1a: ISO from ClinVar PMID:28492532
- Pth1r: ISO from ClinVar PMID:25741868
- Pthlh: ISO from ClinVar PMID:20170896
- Ptpn11: ISO from ClinVar PMID:11992261
- Ptpn23: ISO from ClinVar PMID:25741868
- Ptpn4: ISO from ClinVar PMID:25954003
- Ptprc: ISO from ClinVar PMID:25741868
- Pts: ISO from ClinVar PMID:11388593
- Puf60 (poly-U binding splicing factor 60): ISO from ClinVar PMID:18059478
- Pum1 (pumilio RNA-binding family member 1): ISO from ClinVar PMID:25741868
- Pura: ISO from ClinVar PMID:12818205
- Pus1: ISO from ClinVar PMID:25741868
- Pus7: ISO from ClinVar PMID:25741868
- Pxdn: ISO from ClinVar PMID:25741868
- Pycr1: ISO from ClinVar PMID:16233902
- Pycr2: ISO from ClinVar PMID:28492532
- Pygl: ISO from ClinVar PMID:25741868
- Pygm: ISO from ClinVar PMID:25741863
- Pyroxd1: ISO from ClinVar PMID:28492532
- Qars1: ISO from ClinVar PMID:17576681
- Qdpr: ISO from ClinVar PMID:25741868
- Qrich1: ISO from ClinVar PMID:25741868
- Qrsl1: ISO from ClinVar PMID:28492532
- Rab11b: ISO from ClinVar PMID:25741868
- Rab18: ISO from ClinVar PMID:28492532
- Rab23: ISO from ClinVar PMID:27872624
- Rab39b: ISO from ClinVar PMID:28492532
- Rab3gap1: ISO from ClinVar PMID:18414213
- Rab3gap2: ISO from ClinVar PMID:25741868
- Rab5c: ISO from ClinVar PMID:25741868
- Rab7: ISO from ClinVar PMID:25741868
- Rac1: ISO from ClinVar PMID:10462759
- Rac3: ISO from ClinVar PMID:35106783
- Rad21: ISO from ClinVar PMID:17576681
- Rad51: ISO from ClinVar PMID:22305526
- Rad54l (RAD54 like (S. cerevisiae)): ISO from ClinVar PMID:25741868
- Raf1: ISO from ClinVar PMID:17603482
- Rag1: ISO from ClinVar PMID:28492532
- Rag2: ISO from ClinVar PMID:28492532
- Rai1: ISO from ClinVar PMID:12652298
- Rala (Ras like proto-oncogene A): ISO from ClinVar PMID:28492532
- Ralgapa1: ISO from ClinVar PMID:25741868
- Rapsn (receptor-associated protein of the synapse): ISO from ClinVar PMID:25741868
- Rara: ISO from ClinVar PMID:15193451
- Rarb: ISO from ClinVar PMID:14973393
- Rars1: ISO from ClinVar PMID:25741868
- Rars2: ISO from ClinVar PMID:10447505
- Rasgrp2 (RAS, guanyl releasing protein 2): ISO from ClinVar PMID:28492532
- Rax: ISO from ClinVar PMID:25741868
- Rbbp8: ISO from ClinVar PMID:25741868
- Rbck1: ISO from ClinVar PMID:23104095
- Rbfox1: ISO from ClinVar PMID:25741868
- Rbfox2: ISO from ClinVar PMID:28492532
- Rbm10: ISO from ClinVar PMID:15853797
- Rbm8a: ISO from ClinVar PMID:20301781
- Rbp3: ISO from ClinVar PMID:28492532
- Rbp4 (retinol binding protein 4, plasma): ISO from ClinVar PMID:28492532
- Rbpj: ISO from ClinVar PMID:28492532
- Rdx: ISO from ClinVar PMID:24033266
- Recql4: ISO from ClinVar PMID:10319867
- Reep1: ISO from ClinVar PMID:16826527
- Reep2: ISO from ClinVar PMID:25741868
- Reln: ISO from ClinVar PMID:10973257
- Ren1: ISO from ClinVar PMID:25741868
- Rere: ISO from ClinVar PMID:25741868
- Rest: ISO from ClinVar PMID:25741868
- Retreg1 (reticulophagy regulator 1): ISO from ClinVar PMID:25741868
- Rft1: ISO from ClinVar PMID:25741868
- Rfx3 (regulatory factor X, 3 (influences HLA class II expression)): ISO from ClinVar PMID:25741868
- Rfx6: ISO from ClinVar PMID:25741868
- Rfxank: ISO from ClinVar PMID:10803838
- Rgs9: ISO from ClinVar PMID:28492532
- Rhbdf2: ISO from ClinVar PMID:25741868
- Rhobtb2: ISO from ClinVar PMID:25741868
- Rhog: ISO from ClinVar PMID:9614181
- Rigi: ISO from ClinVar PMID:28492532
- Rin2: ISO from ClinVar PMID:25741868
- Ripk1: ISO from ClinVar PMID:28492532
- Rit1: ISO from ClinVar PMID:23791108
- Rlim: ISO from ClinVar PMID:25644381
- Rmnd1 (required for meiotic nuclear division 1 homolog): ISO from ClinVar PMID:17576681
- Rnaseh1 (ribonuclease H1): ISO from ClinVar PMID:25741868
- Rnaseh2a: ISO from ClinVar PMID:25741868
- Rnaseh2b: ISO from ClinVar PMID:16845400
- Rnaseh2c: ISO from ClinVar PMID:17576681
- Rnf168 (ring finger protein 168): ISO from ClinVar PMID:28492532
- Rnf170: ISO from ClinVar PMID:25741868
- Rnf216: ISO from ClinVar PMID:28492532
- Robo1: ISO from ClinVar PMID:25741868
- Robo2: ISO from ClinVar PMID:25741868
- Robo3: ISO from ClinVar PMID:25741868
- Rogdi: ISO from ClinVar PMID:28492532
- Ror2 (receptor tyrosine kinase-like orphan receptor 2): ISO from ClinVar PMID:18252861
- Rorb: ISO from ClinVar PMID:25356972
- Rorc (RAR-related orphan receptor gamma): ISO from ClinVar PMID:28492532
- Rp1: ISO from ClinVar PMID:11527933
- Rp1l1: ISO from ClinVar PMID:25741868
- Rp2: ISO from ClinVar PMID:28492532
- Rpe65: ISO from ClinVar PMID:25741868
- Rpgrip1: ISO from ClinVar PMID:25741868
- Rpgrip1l: ISO from ClinVar PMID:25741868
- Rpia: ISO from ClinVar PMID:25741868; ISO from ClinVar PMID:28492532
- Rpl10: ISO from ClinVar PMID:25316788
- Rps29: ISO from ClinVar PMID:28492532
- Rps6ka3: ISO from ClinVar PMID:10094187
- Rpusd3: ISO from ClinVar PMID:25356970
- Rras2: ISO from ClinVar PMID:28492532
- Rrm2b: ISO from ClinVar PMID:25741868
- Rs1: ISO from ClinVar PMID:28492532
- Rsph3a: ISO from ClinVar PMID:28492532
- Rspo1: ISO from ClinVar PMID:28492532
- Rspry1: ISO from ClinVar PMID:28492532
- Rtn2: ISO from ClinVar PMID:25741868
- Rtn4ip1: ISO from ClinVar PMID:25741868
- Rttn (rotatin): ISO from ClinVar PMID:22939636
- Runx1: ISO from ClinVar PMID:12172547
- Runx2: ISO from ClinVar PMID:28492532
- Rxylt1: ISO from ClinVar PMID:25741868
- Ryr1: ISO from ClinVar PMID:10051009
- Ryr3: ISO from ClinVar PMID:10664581
- S1pr2 (sphingosine-1-phosphate receptor 2): ISO from ClinVar PMID:28492532
- Sacs: ISO from ClinVar PMID:18465152
- Sag: ISO from ClinVar PMID:28492532
- Sall1: ISO from ClinVar PMID:12915476
- Sall4: ISO from ClinVar PMID:25741868
- Samd9l: ISO from ClinVar PMID:25741868
- Samhd1: ISO from ClinVar PMID:16199547
- Sar1b: ISO from ClinVar PMID:25741868
- Sash1: ISO from ClinVar PMID:25741868
- Satb1: ISO from ClinVar PMID:25741868
- Satb2: ISO from ClinVar PMID:12915443
- Sbds: ISO from ClinVar PMID:12496757
- Sbf2: ISO from ClinVar PMID:12687498
- Scaf4: ISO from ClinVar PMID:32730804
- Scamp5: ISO from ClinVar PMID:25741868
- Scaper: ISO from ClinVar PMID:25741868
- Scarb2: ISO from ClinVar PMID:25088547
- Scarf2: ISO from ClinVar PMID:25741868
- Scn11a (sodium channel, voltage-gated, type XI, alpha): ISO from ClinVar PMID:17576681
- Scn1a: ISO from ClinVar PMID:10742094; ISO from ClinVar PMID:11254444
- Scn2a: ISO from ClinVar PMID:11371648
- Scn3a: ISO from ClinVar PMID:24157691
- Scn4a (sodium channel, voltage-gated, type IV, alpha): ISO from ClinVar PMID:10851391; ISO from ClinVar PMID:15389891
- Scn5a: ISO from ClinVar PMID:10471492
- Scn8a: ISO from ClinVar PMID:10798388
- Scn9a: ISO from ClinVar PMID:10514109; ISO from ClinVar PMID:17576681
- Scnn1a: ISO from ClinVar PMID:25741868
- Scnn1b: ISO from ClinVar PMID:25741868
- Scnn1g: ISO from ClinVar PMID:25741868
- Sco1: ISO from ClinVar PMID:25741868
- Scube3: ISO from ClinVar PMID:25741868
- Scyl1: ISO from ClinVar PMID:25741868
- Sdccag8: ISO from ClinVar PMID:20835237
- Sdhaf1: ISO from ClinVar PMID:28492532
- Sdr9c7: ISO from ClinVar PMID:25741868
- Sec23b: ISO from ClinVar PMID:25741868
- Sec24d: ISO from ClinVar PMID:16199547
- Sec63: ISO from ClinVar PMID:20095989
- Selenon: ISO from ClinVar PMID:12192640
- Sema3a (sema domain, immunoglobulin domain (Ig), short basic domain, secreted, (semaphorin) 3A): ISO from ClinVar PMID:28492532
- Sema6b: ISO from ClinVar PMID:25741868
- Sepsecs: ISO from ClinVar PMID:17576681
- Septin9: ISO from ClinVar PMID:16186812
- Serac1: ISO from ClinVar PMID:17576681
- Serpina6: ISO from ClinVar PMID:25741868
- Serpinb7: ISO from ClinVar PMID:28492532
- Serpinc1: ISO from ClinVar PMID:28492532
- Serpinf1: ISO from ClinVar PMID:28492532
- Serping1: ISO from ClinVar PMID:12402344
- Serpinh1: ISO from ClinVar PMID:28492532
- Serpini1: ISO from ClinVar PMID:25741868
- Set: ISO from ClinVar PMID:25741868
- Setbp1 (SET binding protein 1): ISO from ClinVar PMID:20436468
- Setd1a: ISO from ClinVar PMID:25741868
- Setd1b: ISO from ClinVar PMID:25741868
- Setd2: ISO from ClinVar PMID:22495309
- Setd5: ISO from ClinVar PMID:24680889
- Setx: ISO from ClinVar PMID:14770181; ISO from ClinVar PMID:17159128
- Sf3b4: ISO from ClinVar PMID:25741868
- Sfrp4: ISO from ClinVar PMID:28492532
- Sftpb: IEP PMID:15790974
- Sftpc: IEP PMID:15790974; ISO from ClinVar PMID:22308375
- Sfxn4 (sideroflexin 4): ISO from ClinVar PMID:28492532
- Sgca (sarcoglycan, alpha (dystrophin-associated glycoprotein)): ISO from ClinVar PMID:25741868
- Sgcb: ISO from ClinVar PMID:28492532
- Sgcd: ISO from ClinVar PMID:18414213
- Sgce: ISO from ClinVar PMID:28492532
- Sgpl1 (sphingosine phosphate lyase 1): ISO from ClinVar PMID:25741868
- Sgsh: ISO from ClinVar PMID:15146460; ISO from ClinVar PMID:25741868
- Sh2b3: ISO from ClinVar PMID:25741868
- Sh2d1a: ISO from ClinVar PMID:25741868
- Sh3bp2: ISO from ClinVar PMID:25741868
- Sh3pxd2b: ISO from ClinVar PMID:25741868
- Sh3tc2: ISO from ClinVar PMID:16199547
- Shank1: ISO from ClinVar PMID:25741868
- Shank2: ISO from ClinVar PMID:20473310
- Shank3: ISO from ClinVar PMID:11431708
- Shh: ISO from ClinVar PMID:11479728
- Shmt2: ISO from ClinVar PMID:25741868
- Sigmar1: ISO from ClinVar PMID:21842496
- Sik1: ISO from ClinVar PMID:15511237
- Sil1: ISO from ClinVar PMID:25741868
- Sim1 (single-minded family bHLH transcription factor 1): ISO from ClinVar PMID:28492532
- Sin3a: ISO from ClinVar PMID:25741868
- Sis: ISO from ClinVar PMID:16329100
- Six1: ISO from ClinVar PMID:12843324
- Six3: ISO from ClinVar PMID:16323008
- Ski: ISO from ClinVar PMID:19114989
- Skic2 (SKI2 subunit of superkiller complex): ISO from ClinVar PMID:28492532
- Skic3: ISO from ClinVar PMID:28492532
- Slc11a2: ISO from ClinVar PMID:28492532
- Slc12a1 (solute carrier family 12, member 1): ISO from ClinVar PMID:25741868
- Slc12a2: ISO from ClinVar PMID:25741868
- Slc12a3: ISO from ClinVar PMID:11168953
- Slc12a6: ISO from ClinVar PMID:16606917
- Slc13a5: ISO from ClinVar PMID:24995870
- Slc16a1: ISO from ClinVar PMID:25741868
- Slc16a2: ISO from ClinVar PMID:15980113
- Slc17a5: ISO from ClinVar PMID:24767253
- Slc17a8: ISO from ClinVar PMID:25741868
- Slc18a2: ISO from ClinVar PMID:17576681
- Slc19a2: ISO from ClinVar PMID:19643445
- Slc19a3: ISO from ClinVar PMID:15871139
- Slc1a2: ISO from ClinVar PMID:28492532
- Slc1a3: ISO from ClinVar PMID:28492532
- Slc1a4: ISO from ClinVar PMID:25741868
- Slc20a2 (solute carrier family 20, member 2): ISO from ClinVar PMID:25741868
- Slc22a12: ISO from ClinVar PMID:21148271
- Slc22a5: ISO from ClinVar PMID:12210323
- Slc24a1: ISO from ClinVar PMID:28492532
- Slc24a5: ISO from ClinVar PMID:28492532
- Slc25a1: ISO from ClinVar PMID:17576681
- Slc25a12: ISO from ClinVar PMID:28492532
- Slc25a15: ISO from ClinVar PMID:25741868
- Slc25a19: ISO from ClinVar PMID:18414213
- Slc25a20: ISO from ClinVar PMID:28492532
- Slc25a22: ISO from ClinVar PMID:17576681
- Slc25a24: ISO from ClinVar PMID:28492532
- Slc25a26: ISO from ClinVar PMID:25741868
- Slc25a38: ISO from ClinVar PMID:25741868
- Slc25a4: ISO from ClinVar PMID:25741868
- Slc25a42: ISO from ClinVar PMID:28492532
- Slc25a46: ISO from ClinVar PMID:17576681
- Slc26a1: ISO from ClinVar PMID:15300847
- Slc26a2: ISO from ClinVar PMID:10465113
- Slc26a3: ISO from ClinVar PMID:25741868
- Slc26a4: ISO from ClinVar PMID:10700480
- Slc26a5: ISO from ClinVar PMID:25741868
- Slc27a4: ISO from ClinVar PMID:16199547
- Slc29a3 (solute carrier family 29 (nucleoside transporters), member 3): ISO from ClinVar PMID:28492532
- Slc2a1: ISO from ClinVar PMID:10980529
- Slc2a2: ISO from ClinVar PMID:25741868
- Slc30a10: ISO from ClinVar PMID:28492532
- Slc33a1: ISO from ClinVar PMID:25741868
- Slc34a1 (solute carrier family 34 (sodium phosphate), member 1): ISO from ClinVar PMID:25741868
- Slc34a2: ISO from ClinVar PMID:28492532
- Slc34a3 (solute carrier family 34 (sodium phosphate), member 3): ISO from ClinVar PMID:16199547
- Slc35a1: ISO from ClinVar PMID:25741868
- Slc35a2: ISO from ClinVar PMID:25741868
- Slc35c1: ISO from ClinVar PMID:25741868
- Slc35d1 (solute carrier family 35 (UDP-glucuronic acid/UDP-N-acetylgalactosamine dual transporter), member D1): ISO from ClinVar PMID:25741868
- Slc37a4: ISO from ClinVar PMID:10026167; ISO from ClinVar PMID:25741868
- Slc38a8 (solute carrier family 38, member 8): ISO from ClinVar PMID:24045842
- Slc39a13: ISO from ClinVar PMID:25741868
- Slc39a14: ISO from ClinVar PMID:28492532
- Slc39a4: ISO from ClinVar PMID:25741868
- Slc39a8: ISO from ClinVar PMID:17576681
- Slc3a1: ISO from ClinVar PMID:25741868
- Slc40a1: ISO from ClinVar PMID:25741868
- Slc45a2: ISO from ClinVar PMID:28492532
- Slc46a1 (solute carrier family 46, member 1): ISO from ClinVar PMID:28492532
- Slc4a1: ISO from ClinVar PMID:11934690
- Slc4a11: ISO from ClinVar PMID:28492532
- Slc4a3: ISO from ClinVar PMID:25741868
- Slc4a4: ISO from ClinVar PMID:25741868
- Slc52a2: ISO from ClinVar PMID:22864630
